PMC8931935-JCB 202104022 DataS2.xlsx-Venn Up-Up correlation-Common To Our Bioset Musc Atrophy And Musc DMD
Homo sapiens, Enrichr library Rummagene signatures

Study: PMC8931935
Set type: gene sets mined from supplementary tables of open-access papers
Resource: https://rummagene.com/

Labelled up (52):
- ABTB3 (ankyrin repeat and BTB domain containing 3)
- ACAP2 (ArfGAP with coiled-coil, ankyrin repeat and PH domains 2)
- ADCYAP1 (adenylate cyclase activating polypeptide 1)
- ARID4B (AT-rich interaction domain 4B)
- AVPI1 (arginine vasopressin induced 1)
- BLNK (B cell linker)
- CCPG1 (cell cycle progression 1)
- CIRBP (cold inducible RNA binding protein)
- COLEC12 (collectin subfamily member 12)
- CSGALNACT1 (chondroitin sulfate N-acetylgalactosaminyltransferase 1)
- CUL4A (cullin 4A)
- DMPK (DM1 protein kinase)
- DYNC2I1 (dynein 2 intermediate chain 1)
- FAM117B (family with sequence similarity 117 member B)
- GRAMD1B (GRAM domain containing 1B)
- HARS1 (histidyl-tRNA synthetase 1)
- HMGN3 (high mobility group nucleosomal binding domain 3)
- HS6ST2 (heparan sulfate 6-O-sulfotransferase 2)
- IFNGR2 (interferon gamma receptor 2)
- IP6K2 (inositol hexakisphosphate kinase 2)
- KCNQ4 (potassium voltage-gated channel subfamily Q member 4)
- LDB2 (LIM domain binding 2)
- LIMCH1 (LIM and calponin homology domains 1)
- LPXN (leupaxin)
- LRTM1 (leucine rich repeat transmembrane protein 1)
- MBTD1 (mbt domain containing 1)
- MKNK1 (MAPK interacting serine/threonine kinase 1)
- NEK3 (NIMA related kinase 3)
- PHLDB2 (pleckstrin homology like domain family B member 2)
- PLA2G5 (phospholipase A2 group V)
- PRKRIP1 (PRKR interacting protein 1)
- PTPRD (protein tyrosine phosphatase receptor type D)
- RASA2 (RAS p21 protein activator 2)
- RFC3 (replication factor C subunit 3)
- RPA2 (replication protein A2)
- RPS6KC1 (ribosomal protein S6 kinase C1)
- SART3 (spliceosome associated factor 3, U4/U6 recycling protein)
- SCN3B (sodium voltage-gated channel beta subunit 3)
- SETD2 (SET domain containing 2, histone lysine methyltransferase)
- SHQ1 (SHQ1, H/ACA ribonucleoprotein assembly factor)
- SLC60A1 (solute carrier family 60 member 1)
- SMARCE1 (SWI/SNF related BAF chromatin remodeling complex subunit E1)
- SNRK (SNF related kinase)
- SNTB1 (syntrophin beta 1)
- SORD (sorbitol dehydrogenase)
- SPON1 (spondin 1)
- STN1 (STN1 subunit of CST complex)
- TECPR1 (tectonin beta-propeller repeat containing 1)
- TMEM9 (transmembrane protein 9)
- VAMP1 (vesicle associated membrane protein 1)
- WWC2 (WW and C2 domain containing 2)
- ZFP28 (ZFP28 zinc finger protein)
